production of molecular mediator involved in inflammatory response (GO:0002532)
Homo sapiens, miEAA, GO Annotations indirect mature

microRNAs (18):
hsa-miR-155-5p, hsa-miR-26b-5p, hsa-miR-3116, hsa-miR-3187-3p, hsa-miR-3190-5p, hsa-miR-335-5p, hsa-miR-4438, hsa-miR-448, hsa-miR-4495, hsa-miR-4529-5p, hsa-miR-455-5p, hsa-miR-6516-3p, hsa-miR-661, hsa-miR-6807-5p, hsa-miR-6872-3p, hsa-miR-7151-3p, hsa-miR-8064, hsa-miR-8485
